# Odontome

Organism: Homo sapiens
Source: DisGeNET, curated associations
Class: Congenital Abnormality

Associated genes (10):
- RUNX2 (RUNX family transcription factor 2): score 0.30; CTD; 1 papers
- FGFR2 (fibroblast growth factor receptor 2): score 0.30; CTD; 1 papers
- LRP4 (LDL receptor related protein 4): score 0.30; CTD; 1 papers
- MSX1 (msh homeobox 1): score 0.30; CTD; 1 papers
- PAX6 (paired box 6): score 0.30; CTD; 2 papers
- PITX2 (paired like homeodomain 2): score 0.30; CTD; 1 papers
- TBX3 (T-box transcription factor 3): score 0.30; CTD; 1 papers
- TMCO1 (transmembrane and coiled-coil domains 1): score 0.30; CTD; 1 papers
- ANKH (ANKH inorganic pyrophosphate transport regulator): score 0.30; CTD; 1 papers
- SLC39A13 (solute carrier family 39 member 13): score 0.30; CTD; 2 papers

UMLS: C0524730
